Organism: Homo sapiens
Source: Harmonizome dataset HMDB Metabolites of Enzymes
Set type: metabolite
Association: protein-metabolite associations by manual literature curation
Measurement: association by literature curation

Genes (34):
DGAT2, CEL, CPT1A, CPT1B, LIPF, APOA4, LIPE, P4HB, MOGAT3, PNPLA4, MOGAT1, CPT2, DGAT1, PLB1, APOA1, APOA5, LPL, PNLIP, SLC27A1, APOE, CD36, PNLIPRP1, LIPG, CES1, MGLL,
APOB, LIPC, PNPLA3, LIPA, PNLIPRP2, MTTP, APOC3, CETP, MOGAT2

Gene set: TG(15:0/20:4(5Z,8Z,11Z,14Z)/20:4(5Z,8Z,11Z,14Z))
Link: http://www.hmdb.ca/metabolites/HMDB43529
